Organism: Macaca mulatta
Source: Gene Ontology annotations
Aspect: biological process
Evidence codes: IEA electronic annotation; ISS sequence or structural similarity

Genes annotated directly (3):
- HAS3 (hyaluronan synthase 3): involved in, IEA
- HYAL1 (hyaluronidase 1): involved in, IEA; ISS
- BMP7 (bone morphogenetic protein 7): involved in, IEA

GO term: positive regulation of hyaluranon cable assembly
Any process that activates or increases the frequency, rate or extent of hyaluranon cable assembly.
Identifier: GO:1900106
Synonyms: activation of HA cable assembly; positive regulation of HA cable assembly; up regulation of HA cable assembly; up regulation of hyaluranon cable assembly; up-regulation of HA cable assembly; up-regulation of hyaluranon cable assembly
Parent terms: is a positive regulation of cellular component biogenesis; is a positive regulation of cellular component organization; is a regulation of hyaluranon cable assembly
Regulates: positively regulates hyaluranon cable assembly
